# Atf7 (activating transcription factor 7) (part 1 of 2)

Organism: Mus musculus
Source: TFLink, small- and large-scale evidence

Targets (5632):
1110004F10Rik, 1700003F12Rik, 1700003H04Rik, 1700056E22Rik, 1700064H15Rik, 1810062G17Rik, 2010109A12Rik, 2210418O10Rik, 2310022A10Rik, 2310033P09Rik, 2410002F23Rik, 2610008E11Rik, 2700049A03Rik, 3110070M22Rik, 3110082J24Rik, 4921513I03Rik, 4930444P10Rik, 4930447C04Rik, 4930519G04Rik, 4930519P11Rik, 4930523C07Rik, 4930550C14Rik, 4930558K02Rik, 4930595D18Rik, 4931422A03Rik,
4933415A04Rik, 4933424G06Rik, 5730522E02Rik, 6030452D12Rik, 6430550D23Rik, 9430015G10Rik, 9530068E07Rik, A130057D12Rik, A2m, A430033K04Rik, A630076J17Rik, A730049H05Rik, A730061H03Rik, A730071L15Rik, A930004D18Rik, A930033H14Rik, AA474408, Aaas, Aacs, Aadat, Aagab, Aak1, Aamdc, Aamp, Aanat,
Aars1, Aars2, Aasdh, Aasdhppt, Aatf, Abat, Abca12, Abca17, Abca3, Abcb11, Abcb1b, Abcb6, Abcb8, Abcc10, Abcc3, Abcc5, Abcc8, Abcd1, Abce1, Abcf2, Abcf3, Abcg5, Abcg8, Abhd11, Abhd12,
Abhd13, Abhd14a, Abhd14b, Abhd17a, Abhd4, Abhd6, Abi3bp, Abitram, Abl2, Ablim1, Ablim2, Abr, Abt1, Abtb1, Acaa1a, Acad11, Acat1, Acbd4, Acbd5, Acbd6, Accsl, Acd, Acer3, Acin1, Ackr3,
Acly, Aco2, Acot12, Acot4, Acox1, Acox3, Acp2, Acsbg1, Acsbg2, Acsbg3, Acsf2, Acsf3, Acss2, Actb, Actg1, Actg2, Actl6a, Actn1, Actn3, Actn4, Actr1b, Actr3, Actr8, Acvr1c, Acvrl1,
Adam11, Adam12, Adam22, Adamts1, Adamts10, Adamts16, Adamts17, Adamts2, Adamts20, Adamts5, Adamts6, Adamts7, Adamts8, Adamtsl3, Adamtsl4, Adamtsl5, Adarb2, Adck2, Adck5, Adcy6, Adcy8, Add3, Adgra2, Adgra3, Adgrf3,
Adgrg1, Adgrl1, Adh5, Adipor1, Adm, Adnp2, Ado, Adpgk, Adra1d, Adsl, Aebp2, Aff1, Afg1l, Afg3l1, Aga, Agbl2, Agbl3, Agbl5, Aggf1, Agpat3, Agpat4, Agtpbp1, Ahctf1, Ahcy, Ahcyl1,
Ahcyl2, Ahi1, Ahnak, Ahsa1, Ahsg, AI606181, Aicda, Aida, Aif1l, Aimp2, Ajuba, Ak3, Akap10, Akap11, Akap13, Akap8, Akap9, Akirin1, Akr1a1, Akr1b1, Akr1b7, Akr1c13, Akr1c18, Akr1d1, Akt1s1,
Akt2, Akt3, Aktip, Aldh18a1, Aldh1l2, Aldh6a1, Aldh7a1, Aldoa, Alg11, Alg12, Alg3, Alg9, Alkbh3, Alkbh4, Alkbh5, Aloxe3, Alpk2, Alpl, Als2, Als2cl, Alyref, Alyref2, Ambra1, Amd1, Amdhd2,
Amfr, Ammecr1l, Amotl1, Amotl2, Ampd2, Ampd3, Amph, Amz2, Anapc1, Anapc10, Anapc11, Anapc15, Anapc4, Anapc5, Angel2, Angptl1, Angptl2, Ank1, Ank2, Ank3, Ankhd1, Ankle2, Ankmy1, Ankmy2, Ankra2,
Ankrd1, Ankrd13a, Ankrd13c, Ankrd16, Ankrd17, Ankrd24, Ankrd27, Ankrd34a, Ankrd37, Ankrd44, Ankrd48, Ankrd54, Anks1b, Ankzf1, Ano2, Ano7, Antkmt, Anxa1, Anxa2, Anxa4, Anxa5, Anxa8, Aoc1l1, Aox1, Ap1ar,
Ap1g1, Ap1m1, Ap1s1, Ap2a1, Ap2b1, Ap2m1, Ap3s1, Ap4e1, Ap5b1, Ap5m1, Ap5s1, Ap5z1, Apba1, Apba3, Apbb2, Apbb3, Apeh, Apex1, Aplf, Aplp1, Apmap, Apob, Apobec1, Apobr, Apod,
Apoo, Apool, App, Appl2, Aptx, Aqp1, Aqp3, Aqp7, Aqr, Arb2a, Arel1, Arf1, Arf4, Arfgap1, Arfgap2, Arfip2, Arhgap1, Arhgap11a, Arhgap18, Arhgap19, Arhgap21, Arhgap23, Arhgap24, Arhgap26, Arhgap28,
Arhgap29, Arhgap30, Arhgap31, Arhgap39, Arhgap4, Arhgef1, Arhgef10l, Arhgef12, Arhgef18, Arhgef2, Arhgef25, Arhgef40, Arhgef5, Arid1a, Arid1b, Arid3a, Arid3b, Arid4b, Arih1, Ark2c, Arl10, Arl15, Arl16, Arl3, Arl4d,
Arl6ip5, Arl6ip6, Arl8a, Arl8b, Armc1, Armc6, Armc7, Armc8, Armcx5, Armh1, Arnt, Arpc1a, Arpc3, Arrb1, Arrdc3, Arsb, Art3, As3mt, Asap1, Asb1, Asb10, Asb15, Asb2, Asb3, Asb8,
Ascl5, Asf1b, Ash1l, Ash2l, Asic1, Asl, Asns, Aspscr1, Aste1, Asxl1, Atad2, Atad2b, Atad3a, Atad5, Ate1, Atf2, Atf3, Atf5, Atf6, Atf7ip, Atg12, Atg13, Atg14, Atg16l1, Atg16l2,
Atg2a, Atg5, Atg7, Atg9a, Atic, Atl2, Atosa, Atp10d, Atp11a, Atp13a3, Atp13a4, Atp1b1, Atp1b2, Atp1b3, Atp2b4, Atp2c2, Atp4a, Atp5f1d, Atp5f1e, Atp5if1, Atp5mc2, Atp5mc3, Atp5mf, Atp5mk, Atp6ap1,
Atp6v0a1, Atp6v0a4, Atp6v0b, Atp6v0c, Atp6v1b2, Atp6v1c1, Atp6v1c2, Atp6v1d, Atp6v1h, Atp7b, Atp9a, Atp9b, Atpsckmt, Atr, Atraid, Atrx, Atxn1, Atxn2l, Atxn7l1, Atxn7l2, Aup1, Aurka, Aurkaip1, Aurkb, Auts2,
Azin1, B3galnt2, B3galt1, B3gat3, B3glct, B4galt4, B4galt5, B4galt7, B9d1, B9d2, Baalc, Bace1, Bach2, Bad, Bag3, Bag4, Baiap2, Baiap2l1, Banf1, Banf2, Banp, Bap1, Bard1, Barhl2, Batf3,
Baz1b, Baz2b, BB014433, Bbc3, Bbox1, Bbs1, Bbs10, Bbs5, Bbs9, Bbx, BC024978, BC029722, BC030500, BC034090, BC049762, Bcan, Bcap31, Bcar3, Bcas2, Bcat2, Bccip, Bcdin3d, Bcl11b, Bcl2l1, Bcl6,
Bcl7c, Bcl9, Bcl9l, Bcs1l, Bdkrb1, Bdnf, Becn1, Bend5, Bend6, Bet1, Bet1l, Bglap3, Bicdl2, Birc2, Birc6, Blcap, Blmh, Blnk, Bloc1s4, Bloc1s5, Bloc1s6, Blzf1, Bmal1, Bmf, Bmp2k,
Bmpr1a, Bmpr2, Bms1, Bnc2, Bnip2, Bnip3l, Bod1, Bod1l, Bola1, Borcs7, Bpgm, Bphl, Bpifa2, Bpifb1, Bpifb4, Bptf, Braf, Brca1, Brca2, Brcc3, Brd10, Brd4, Brd9, Brf2, Brip1,
Brix1, Brme1, Brms1, Brpf1, Brsk2, Brwd3, Bscl2, Bst2, Btaf1, Btbd19, Btbd2, Btbd8, Btbd9, Btf3, Btf3l4, Btg1, Btg2, Bub1b, Bub3, Bud31, Bysl, Bzw1, C130050O18Rik, C1d, C1galt1,
C1qc, C1qtnf5, C1qtnf6, C2cd3, C2cd4b, C8g, Ca13, Ca7, Ca9, Caap1, Cables2, Cabp1, Cabp5, Cabyr, Cacna1a, Cacna1c, Cacna1e, Cacna1g, Cacna1s, Cacna2d4, Cacnb3, Cacng4, Cacybp, Cadm1, Cadps2,
Cage1, Calcoco1, Calcrl, Cald1, Calhm5, Calm1, Calm2, Calm3, Calr, Calr3, Calu, Camk1g, Camk2d, Camk4, Camkk2, Camkmt, Camp, Cand1, Cand2, Cant1, Capn10, Capn3, Capn5, Capn6, Caprin1,
Capza1, Capzb, Card10, Carf, Carm1, Carmil1, Cars1, Casc3, Casd1, Cask, Caskin2, Casp2, Casp4, Casp8, Catsper2, Catspere2, Cavin1, Cbarp, Cbll1, Cbln1, Cbln2, Cbr2, Cbr3, Cbx6, Cby3,
Cc2d1b, Ccar1, Ccar2, Ccdc126, Ccdc134, Ccdc136, Ccdc138, Ccdc146, Ccdc15, Ccdc150, Ccdc157, Ccdc159, Ccdc162, Ccdc169, Ccdc17, Ccdc174, Ccdc18, Ccdc186, Ccdc191, Ccdc22, Ccdc28a, Ccdc33, Ccdc47, Ccdc50, Ccdc57,
Ccdc59, Ccdc63, Ccdc78, Ccdc80, Ccdc81, Ccdc86, Ccdc87, Ccdc88a, Ccdc9, Ccdc90b, Ccdc92, Ccdc97, Ccl1, Ccl7, Ccm2, Ccn1, Ccn4, Ccnb2, Ccnc, Ccnd1, Ccnd2, Ccnd3, Ccndbp1, Ccng1, Ccni,
Ccnk, Ccnl1, Ccno, Ccnt1, Ccnt2, Ccny, Ccp110, Ccs, Ccsap, Ccser2, Cct2, Cct4, Cct5, Cct7, Cct8, Cd164, Cd209b, Cd22, Cd248, Cd27, Cd276, Cd2ap, Cd2bp2, Cd38, Cd4,
Cd47, Cd59a, Cd59b, Cd80, Cd81, Cd82, Cd86, Cd99l2, Cdadc1, Cdan1, Cdc14b, Cdc20, Cdc42, Cdc42ep5, Cdc50a, Cdc5l, Cdc6, Cdc73, Cdca2, Cdca5, Cdca7l, Cdh1, Cdh2, Cdh23, Cdh4,
Cdh9, Cdhr1, Cdhr18, Cdip1, Cdipt, Cdiptos, Cdk1, Cdk11b, Cdk12, Cdk14, Cdk15, Cdk18, Cdk19, Cdk20, Cdk2ap1, Cdk4, Cdk5rap1, Cdk5rap2, Cdk5rap3, Cdk6, Cdk9, Cdkal1, Cdkn2a, Cdkn2b, Cdnf,
Cdr2, Cds2, Cebpa, Cemip2, Cenpc1, Cenpi, Cenpk, Cenpn, Cenpo, Cenpp, Cenpt, Cenpu, Cenpv, Cenpw, Cep120, Cep128, Cep135, Cep170, Cep250, Cep295, Cep350, Cep41, Cep44, Cep55, Cep57,
Cep95, Cept1, Cer1, Cercam, Cers2, Cers3, Cers4, Cers6, Cert1, Ces1d, Ces1g, Cfap119, Cfap126, Cfap20, Cfap210, Cfap298, Cfap300, Cfap410, Cfap53, Cfap91, Cfap97, Cfap97d1, Cfdp1, Cflar, Cggbp1,
Ch25h, Chaf1b, Champ1, Chchd2, Chchd3, Chchd5, Chchd6, Chchd7, Chd1, Chd2, Chd4, Chd5, Chd6, Chd8, Chd9, Chek2, Chfr, Chgb, Chi3l1, Chic2, Chid1, Chka, Chmp1a, Chmp2a, Chmp3,
Chmp4b, Chmp7, Chordc1, Chp1, Chpf, Chpf2, Chrm4, Chrna4, Chrna9, Chrnb3, Chrng, Chst13, Chst2, Chsy1, Chtf18, Chtop, Churc1, Ciapin1, Ciart, Cib4, Cic, Cidea, Cilk1, Cilp, Cilp2,
Cimap1c, Cimip2b, Cimip2c, Cinp, Cip2a, Cipc, Cirbp, Cirsr, Cit, Cited4, Ciz1, Ckap5, Ckmt1, Clasp1, Clasrp, Clcc1, Clcn3, Clcn4, Clcn5, Clcn7, Cldn2, Cldn23, Cldn6, Clec14a, Clec16a,
Clec1a, Clec2d, Clec4g, Clic4, Clip1, Clk1, Clk4, Cln8, Clock, Clp1, Clpb, Clpp, Clptm1l, Cltb, Cltc, Clu, Cluh, Cma1, Cmc2, Cmss1, Cmtm1, Cmtm4, Cmtr2, Cnbd2, Cnbp,
Cnih4, Cnksr3, Cnmd, Cnn3, Cnnm3, Cnnm4, Cnot10, Cnot11, Cnot12, Cnot3, Cnot4, Cnot6, Cnot7, Cnot8, Cnot9, Cnp, Cnst, Cntd1, Cntn4, Cntnap4, Cntrob, Coa3, Coa5, Coa7, Cog3,
Cog4, Cog5, Cog8, Col12a1, Col15a1, Col18a1, Col1a1, Col1a2, Col4a2, Col5a2, Col6a3, Col9a2, Colgalt1, Commd1, Commd3, Commd4, Commd6, Comtd1, Copb1, Copb2, Copg2, Cops2, Cops4, Cops5, Cops6,
Cops7a, Cops7b, Cops8, Cops9, Copz1, Coq10b, Coq4, Coq5, Coq7, Coq9, Coro1c, Coro7, Cox15, Cox17, Cox18, Cox19, Cox4i1, Cox5a, Cox5b, Cox5b-ps, Cox7a2, Cox7b, Cox7c, Cox8a, Cpa5,
Cpe, Cpeb1, Cpeb3, Cpeb4, Cped1, Cplx1, Cpm, Cpn1, Cpne1, Cpne9, Cpsf1, Cpsf2, Cpsf4, Cpsf6, Cpsf7, Cpt1c, Cpxm1, Cr1l, Cracdl, Cracr2a, Cramp1, Crat, Creb3l2, Creb5, Crebl2,
Crebzf, Creld1, Creld2, Crem, Cript, Cripto, Crispld2, Crkl, Crlf2, Crls1, Crocc, Crot, Crtc1, Cry2, Crybb1, Crygn, Cryz, Cryzl1, Cs, Csdc2, Csde1, Cse1l, Csf1, Csnk1d, Csnk1e,
Csnk1g1, Csnk1g2, Csnk1g3, Cspg4, Cspp1, Csrnp1, Csrp1, Csrp2, Cstdc2, Cstf1, Cstf2, Cstf2t, Cstf3, Ct45a, Ctag2, Ctc1, Ctdp1, Ctif, Ctla2a, Ctla2b, Ctnna3, Ctnnbl1, Ctnnd1, Ctnnd2, Ctps2,
Ctrl, Ctsz, Cttn, Cttnbp2, Cttnbp2nl, Ctu1, Ctu2, Cul1, Cul2, Cul4a, Cul4b, Cul5, Cutc, Cwc15, Cwc22, Cwc25, Cwc27, Cwf19l1, Cxxc1, Cyb561, Cyb561a3, Cyb561d1, Cyb5a, Cyb5d2, Cybb,
Cybc1, Cyc1, Cycs, Cyp17a1, Cyp20a1, Cyp2t4, Cyp2u1, Cyp4b1, Cyp4f14, Cyp4f16, Cyp51, Cyrib, Cyth1, Cyth3, Czib, D16Ertd472e, D1Pas1, D2hgdh, D3Ertd751e, D5Ertd579e, D630045J12Rik, D7Ertd443e, D8Ertd738e, Daam1, Daam2,
Dab2, Dab2ip, Dad1, Dagla, Dap, Dap3, Dapk3, Dars1, Dars2, Dazap1, Dazap2, Dbf4, Dbh, Dcaf1, Dcaf10, Dcaf11, Dcaf12, Dcaf6, Dcaf8, Dcakd, Dcdc2c, Dclk1, Dclk2, Dcp1a, Dcp1b,
Dcph1, Dcps, Dcst1, Dct, Dctn1, Dctn2, Dctn3, Dctn4, Dcun1d1, Dcun1d3, Dcun1d4, Dcun1d5, Ddi2, Ddias, Ddit3, Ddit4, Ddo, Ddr2, Ddrgk1, Ddt, Ddx10, Ddx19a, Ddx20, Ddx21, Ddx24,
Ddx27, Ddx3x, Ddx41, Ddx42, Ddx43, Ddx51, Ddx52, Ddx54, Ddx59, Dedd2, Def8, Defb25, Dele1, Dennd10, Dennd2a, Dennd3, Dennd4b, Dennd5a, Dennd6b, Denr, Depdc5, Depp1, Derl3, Desi1, Det1,
Dffb, Dgat1, Dgat2, Dgkd, Dgki, Dgkz, Dguok, Dhcr7, Dhdds, Dhfr, Dhodh, Dhps, Dhrs1, Dhrs7, Dhrs7b, Dhrs9, Dhx29, Dhx35, Dhx36, Dhx37, Dhx38, Dhx40, Dhx8, Dhx9, Diablo,
Dido1, Diras2, Dis3, Disc1, Disp1, Dixdc1, Dlat, Dlc1, Dld, Dlec1, Dlg1, Dlg2, Dlgap5, Dll4, Dlx1, Dmgdh, Dmkn, Dmpk, Dmrta2, Dmwd, Dmxl2, Dnaaf10, Dnaaf19, Dnah14, Dnah2,
Dnah5, Dnai1, Dnai2, Dnai7, Dnaja4, Dnajb11, Dnajb12, Dnajb14, Dnajb2, Dnajb4, Dnajb5, Dnajb6, Dnajc1, Dnajc13, Dnajc14, Dnajc16, Dnajc22, Dnajc24, Dnajc27, Dnajc4, Dnajc9, Dnase1l3, Dnase2b, Dnhd1, Dnm1,
Dnmt3a, Dnmt3l, Dnpep, Dnph1, Dnttip1, Dock4, Dok7, Dop1b, Dpagt1, Dpcd, Dpep3, Dph1, Dph3, Dph5, Dpm1, Dpm2, Dpp3, Dpp6, Dpp7, Dpp8, Dppa4, Dpy19l3, Dpy30, Dpysl3, Dpysl4,
Dpysl5, Dr1, Drap1, Drc1, Drc12, Drc3, Drd1, Drosha, Dscc1, Dse, Dsn1, Dst, Dstn, Dstyk, Dtwd1, Dtx2, Dtx3, Dtx4, Dtymk, Duoxa1, Dus1l, Dus2, Dus4l, Dusp1, Dusp10,
Dusp14, Dusp15, Dusp16, Dusp19, Dusp26, Dusp29, Dusp3, Dusp4, Dusp8, Dut, Dux, Dvl1, Dync1li2, Dync2h1, Dync2i1, Dynll1, Dynlt1, Dzank1, Dzip3, E130116L18Rik, E130208F15Rik, E2f1, E2f8, E4f1, Eaf1,
Eaf2, Eapp, Ebf1, Ebf2, Ebf4, Ebp, Ecd, Ece1, Ece2, Echdc2, Echs1, Eci1, Ecpas, Edc3, Edem3, Edrf1, Eea1, Eed, Eef1a1, Eef1akmt2, Eef1akmt3, Eef1akmt4, Eef1g, Eef2, Eeig1,
Efcab14, Efemp2, Efnb1, Efr3a, Eftud2, Egf, Egfl7, Egln2, Egr3, Ehbp1, Ehd1, Ehd2, Ehd3, Ehd4, Eid2b, Eif1, Eif1ad, Eif2a, Eif2ak3, Eif2ak4, Eif2b3, Eif2s1, Eif3b, Eif3c, Eif3d,
Eif3h, Eif3j1, Eif3l, Eif3m, Eif4a1, Eif4a2, Eif4b, Eif4e, Eif4e2, Eif4enif1, Eif4g1, Eif4g2, Eif4h, Eif5, Eif5b, Eif6, Eipr1, Elac2, Elavl1, Elf4, Ell, Ell2, Ell3, Elmo2, Elmod2,
Eloc, Elof1, Elovl1, Elovl5, Elp1, Elp2, Emc10, Emc3, Emc4, Emc7, Emc9, Eme2, Emg1, Emilin1, Eml1, Eml3, Eml6, Emp1, En1, Enah, Endov, Eng, Enkd1, Enoph1, Enpep,
Enpp2, Ensa, Entpd1, Entpd2, Entpd3, Entpd6, Entr1, Eny2, Eogt, Eomes, Ep400, Epb41l4b, Epha1, Epha2, Epha6, Epm2aip1, Epo, Eprs1, Eps8, Eps8l2, Erc1, Ercc4, Ercc5, Ercc6l2, Ercc8,
Erfe, Erg28, Ergic1, Erh, Eri3, Erich6b, Erlec1, Erlin1, Erlin2, Ermp1, Ern1, Ero1b, Esp8, Espl1, Esrra, Esyt1, Esyt2, Esyt3, Etf1, Etfb, Etfdh, Etfrf1, Etnk1, Ets1, Etv1,
Etv3, Eva1c, Evc, Evi2a, Evi2b, Evi5, Evi5l, Evl, Ewsr1, Exo5, Exoc4, Exoc5, Exoc6b, Exoc7, Exosc2, Exosc4, Exosc5, Ext1, Extl2, Eya1, Eya2, Ezh1, F2rl1, Fabp12, Fadd,
Faf2, Fahd2a, Faim, Fam107b, Fam131a, Fam133b, Fam135b, Fam13a, Fam149b, Fam151a, Fam163b, Fam168a, Fam171a1, Fam174a, Fam174c, Fam178b, Fam180a, Fam181a, Fam184b, Fam185a, Fam193a, Fam193b, Fam209, Fam20a, Fam20b,
Fam20c, Fam216a, Fam217b, Fam219a, Fam220a, Fam222b, Fam227b, Fam234a, Fam234b, Fam243, Fam32a, Fam3a, Fam3c, Fam3d, Fam47e, Fam50a, Fam53a, Fam53b, Fam53c, Fam76b, Fam78a, Fam81a, Fam89b, Fam90a1b, Fam98a,
Fam98b, Fanca, Fancc, Fancd2, Fancd2os, Fancg, Far1, Fas, Fasn, Fastk, Fastkd1, Fastkd2, Fastkd3, Fastkd5, Fat1, Fat2, Fau, Fbf1, Fbh1, Fbl, Fblim1, Fbln2, Fbln5, Fbn1, Fbrsl1,
Fbxl14, Fbxl18, Fbxl19, Fbxl9, Fbxo11, Fbxo21, Fbxo22, Fbxo24, Fbxo25, Fbxo28, Fbxo3, Fbxo33, Fbxo34, Fbxo36, Fbxo38, Fbxo4, Fbxo42, Fbxo45, Fbxo46, Fbxo8, Fbxo9, Fbxw11, Fbxw17, Fbxw2, Fbxw27,
Fbxw4, Fbxw5, Fbxw7, Fbxw8, Fbxw9, Fcf1, Fcgbp, Fcgrt, Fcho1, Fchsd1, Fchsd2, Fcor, Fcrlb, Fdft1, Fdps, Fdx1, Fdxacb1, Fdxr, Fech, Fem1a, Fem1c, Fen1, Fer1l4, Fer1l5, Fer1l6,
Fermt1, Fermt2, Ferry3, Fez1, Fgd3, Fgd5, Fgf18, Fgf23, Fgf7, Fgf8, Fgfr1, Fgfr2, Fgfr3, Fgfr4, Fgfrl1, Fggy, Fgr, Fh1, Fhdc1, Fhip2a, Fhl2, Fhod1, Ficd, Filip1l, Fis1,
Fitm1, Fkbp10, Fkbp14, Fkbp15, Fkbp1a, Fkbp2, Fktn, Flacc1, Flad1, Flcn, Flna, Flrt3, Flt3, Flvcr1, Flvcr2, Flywch1, Flywch2, Fmc1, Fmnl2, Fn1, Fn3krp, Fndc3a, Fndc3b, Fntb, Fos,
Fosb, Foxb1, Foxb2, Foxc1, Foxg1, Foxj1, Foxk1, Foxn3, Foxo1, Foxo3, Foxp1, Foxp2, Foxred2, Fpgs, Fpgt, Fra10ac1, Frem2, Frmd4b, Frmd8, Frs3, Fryl, Fscn1, Ftcd, Fth1, Fto,
Ftsj1, Fubp1, Fubp3, Furin, Fut10, Fut8, Fxr1, Fyb2, Fyco1, Fyn, Fzd2, Fzr1, G3bp1, G3bp2, G6pc3, G6pdx, Gaa, Gabarapl2, Gabpb2, Gadd45a, Gadd45b, Gak, Galk2, Galnt1, Galnt11,
Galnt16, Galnt2, Galnt6, Galnt9, Galntl5, Galr3, Gamt, Ganc, Gapdh, Gar1, Garem2, Garin1b, Garin5a, Garnl3, Garre1, Gars1, Gart, Gas1, Gas2l1, Gas7, Gask1b, Gata3un, Gatad2a, Gatad2b, Gatc,
Gbgt1, Gbp5, Gbp9, Gcat, Gcc1, Gcdh, Gcfc2, Gckr, Gcnt2, Gcsh, Gda, Gdap1, Gdap1l1, Gdap2, Gde1, Gdf9, Gdi2, Gdnf, Gdpgp1, Gem, Get4, Gfap, Gfm2, Gfpt1, Gga1,
Ggps1, Ggt7, Ggta1, Ghdc, Ghitm, Ghr, Gigyf1, Gimap9, Gin1, Ginm1, Gins1, Gipc2, Git1, Git2, Gjb3, Gjb4, Gjc1, Gjd4, Gk5, Gla, Glb1l, Glcci1, Glce, Gle1, Gli1,
Gli2, Glipr1, Glipr2, Glis2, Glis3, Glo1, Glod4, Glra1, Glra3, Glt6d2, Glud1, Glul, Glyctk, Glyr1, Gm10306, Gm10382, Gm10644, Gm10654, Gm10715, Gm10717, Gm10719, Gm10720, Gm10722, Gm10801, Gm10944,
Gm11042, Gm11077, Gm11168, Gm11627, Gm14137, Gm14401, Gm14412, Gm15294, Gm15557, Gm15737, Gm16253, Gm17268, Gm17349, Gm17535, Gm20390, Gm20431, Gm20458, Gm20517, Gm20671, Gm20715, Gm21738, Gm21969, Gm21992, Gm26920, Gm26938,
Gm26965, Gm27027, Gm28036, Gm28038, Gm28042, Gm28043, Gm28044, Gm28051, Gm28557, Gm29609, Gm38392, Gm42674, Gm42791, Gm42878, Gm42957, Gm43552, Gm49948, Gm5105, Gm5113, Gm5444, Gm5622, Gm7008, Gm973, Gm9903, Gm9958,
Gmcl1, Gmeb1, Gmeb2, Gmfb, Gmfg, Gmip, Gmnn, Gmppb, Gmpr, Gmpr2, Gna11, Gnai2, Gnai3, Gnao1, Gnaq, Gnas, Gnb2, Gne, Gng11, Gng2, Gngt2, Gnl2, Gnpda1, Gnptab, Golga3,
Golga7, Golga7b, Golgb1, Golim4, Golph3, Golt1b, Gon7, Gosr1, Gosr2, Got1, Got1l1, Got2, Gpaa1, Gpalpp1, Gpam, Gpat3, Gpat4, Gpatch2, Gpatch8, Gpbp1, Gpc1, Gpc6, Gpd1, Gpd1l, Gpld1,
Gpn3, Gpr107, Gpr108, Gpr12, Gpr135, Gpr137, Gpr146, Gpr155, Gpr19, Gpr35, Gpr37, Gpr62, Gpr85, Gprasp1, Gprc5c, Gps1, Gpsm1, Gramd1a, Gramd2b, Gramd4, Grap, Grb10, Grb14, Grb7, Grhl2,
Gria3, Grid2, Grin1, Grin2a, Grip1, Grip2, Grk3, Grk4, Grk5, Grk6, Grn, Grpel2, Gsdma2, Gsdme, Gsk3a, Gsk3b, Gsn, Gspt1, Gss, Gstcd, Gstm1, Gstm3, Gstz1, Gtf2e1, Gtf2f1,
Gtf2f2, Gtf2h5, Gtf2ird1, Gtf3c1, Gtf3c2, Gtf3c3, Gtf3c5, Gtf3c6, Gtpbp10, Gtpbp3, Gtpbp4, Gtpbp6, Gucd1, Gucy1a1, Gucy1a2, Gucy2c, Guf1, Gulp1, Gusb, Gxylt1, Gys1, Gys2, H13, H1f8, H2ac10,
H2ac20, H2ac25, H2az1, H2az2, H2bc21, H3c2, H4c1, Habp4, Hacd3, Hacl1, Hadha, Hadhb, Haghl, Hal, Hapln4, Harbi1, Hars1, Hars2, Haus2, Haus5, Haus6, Hbp1, Hcar1, Hcar2, Hccs,
Hcfc1, Hcfc1r1, Hdac11, Hdac4, Hdac5, Hdac8, Hddc2, Hdgf, Hdhd3, Hdlbp, Heatr1, Heatr3, Heatr6, Heca, Hectd3, Hectd4, Heg1, Hells, Helq, Helz2, Hepacam2, Herc2, Herc3, Herc6, Herpud1,
Hes2, Hes6, Hexim1, Hexim2, Hgsnat, Hhex, Hibch, Hic2, Hid1, Hif1an, Higd1a, Higd2a, Hikeshi, Hip1, Hipk2, Hirip3, Hivep1, Hjurp, Hlf, Hmbox1, Hmces, Hmcn2, Hmg20b, Hmgb1, Hmgcl,
Hmgcr, Hmgcs1, Hmgn2, Hmgn3, Hmgxb4, Hmox1, Hnf4a, Hnrnpa0, Hnrnpa2b1, Hnrnpa3, Hnrnpdl, Hnrnpf, Hnrnph1, Hnrnph3, Hnrnpl, Hnrnpu, Hnrnpul1, Homer1, Homer3, Hook2, Hoxa1, Hoxa4, Hoxa5, Hoxa6, Hoxa7,
Hoxc5, Hoxc8, Hoxd12, Hoxd3, Hoxd4, Hoxd8, Hp, Hpd, Hpgds, Hps1, Hps4, Hrh1, Hrob, Hs1bp3, Hs3st3a1, Hs6st1, Hsbp1, Hscb, Hsd11b1, Hsd17b12, Hsd17b13, Hsd17b14, Hsd17b7, Hsd3b2, Hsdl2,
Hsf1, Hsf2, Hsf2bp, Hsf4, Hsp90aa1, Hsp90ab1, Hspa12a, Hspa14, Hspa4, Hspa5, Hspa8, Hspb1, Hspb2, Hspb6, Hspb8, Hspd1, Hspe1, Hsph1, Htr1b, Htr2c, Htr4, Htra1, Htra2, Huwe1, Hyal2,
Hyal3, Hycc1, Hyi, Hyou1, Hypk, Iars1, Iba57, Ibtk, Ica1, Ica1l, Ice1, Ice2, Ide, Idh1, Idi1, Idnk, Idua, Ier2, Ier5, Ifitm10, Ifitm2, Ifitm7, Ifnar1, Ifngr2, Ifrd1,
Ifrd2, Ift122, Ift140, Ift172, Ift20, Ift38, Ift46, Ift52, Ift56, Ift57, Ift70b, Ift81, Ift88, Iftap, Igbp1, Igf2bp2, Igf2r, Igfbp2, Igfbp4, Igfbp6, Ighmbp2, Ighv1-67, Ighv8-12, Igkc, Igsf5,
Igsf9, Ikbkb, Ikbke, Ikbkg, Ikzf3, Il10rb, Il12a, Il19, Il1r1, Il1r2, Il1rap, Il1rl1, Il20rb, Il2rb, Il31ra, Il33, Il3ra, Il4i1, Il4ra, Il6, Il6ra, Il7, Ilf3, Ilk, Imp4,
Impact, Impdh1, Impdh2, Ing2, Ing3, Ing4, Inhca, Inip, Ino80, Ino80b, Ino80d, Ino80e, Inpp1, Inpp4a, Inpp5a, Inpp5f, Inpp5k, Insc, Insig1, Insig2, Insr, Insyn2a, Ints1, Ints10, Ints12,
Ints2, Ints5, Ints7, Ints9, Ip6k2, Ipo11, Ipo13, Ipo5, Ipo9, Iqank1, Iqce, Iqcf1, Iqch, Iqsec1, Irak2, Irak4, Irf2, Irf2bpl, Irf3, Irf6, Irf7, Irf9, Irgq, Irs2, Irx3,
Isca1, Isca2, Iscu, Isg20, Isg20l2, Isoc2b, Ist1, Isy1, Isyna1, Itfg2, Itgb1, Itgb4, Itgb5, Itgb6, Itih1, Itih3, Itk, Itm2b, Itm2c, Itpkb, Itprip, Itsn1, Ivd, Ivns1abp, Iws1,
Jak1, Jarid2, Jkamp, Jmjd1c, Jmjd4, Jmjd6, Josd1, Josd2, Jtb, Jun, Junb, Kalrn, Kank1, Kank4, Kansl3, Kat14, Kat6a, Kat6b, Kat7, Kat8, Katnip, Kazald1, Kbtbd2, Kbtbd3, Kbtbd4,
Kbtbd7, Kcna5, Kcna6, Kcnab1, Kcnh1, Kcnh7, Kcnip2, Kcnip3, Kcnj8, Kcnk18, Kcnk2, Kcnn4, Kcnq2, Kcnt1, Kcnu1, Kctd10, Kctd15, Kctd17, Kctd5, Kctd9, Kdg4, Kdm2b, Kdm3a, Kdm4d, Kdm5b,
Kdm7a, Kdm8, Kdsr, Keap1, Khdc4, Khdrbs2, Khsrp, Kiaa0895, Kif11, Kif14, Kif15, Kif18a, Kif21a, Kif22, Kif23, Kif2c, Kif5c, Kifbp, Kifc5b, Kirrel3, Kitl, Klc2, Klf11, Klf13, Klf3,
Klf5, Klf7, Klf9, Klhdc10, Klhdc4, Klhdc8a, Klhl12, Klhl14, Klhl20, Klhl21, Klhl24, Klhl30, Klhl35, Klhl7, Klhl8, Kmo, Kmt2a, Kmt2b, Kmt2d, Kmt2e, Kmt5a, Kmt5b, Kmt5c, Knl1, Knop1,
Kntc1, Kpna2, Kptn, Krabd3, Krr1, Krt13, Krt2, Krt33a, Krt35, Krt78, Krt80, Krt86, Krt9, Krtap2-20, Krtap6-3, Krtap7-1, Krtcap2, Kti12, Kxd1, Kyat1, Kyat3, L1td1, L3hypdh, Lactb, Lactb2,
Lamb2, Lamb3, Lamc1, Lamc2, Lamtor4, Lancl2, Lap3, Laptm4a, Laptm4b, Large1, Large2, Larp1, Larp4, Larp4b, Larp7, Lars1, Lars2, Lasp1, Lat2, Lax1, Lbh, Lbhd1, Lbp, Lbx2, Lclat1,
Lcmt1, Lcmt2, Lcn2, Lcn5, Lcp2, Lctl, Ldah, Ldhal6b, Ldhb, Ldlr, Lef1, Lefty1, Lefty2, Lekr1, Lemd2, Leng8, Leo1, Letm1, Letm2, Lfng, Lgals8, Lgr4, Lgr6, Lhfpl2, Lhpp,
Lhx2, Lias, Lif, Lig4, Lims1, Lin52, Lin54, Lin7a, Lin7c, Lingo3, Lipa, Lipe, Liph, Lipn, Lipt1, Lix1, Lman2l, Lmbr1, Lmbr1l, Lmbrd1, Lmcd1, Lmf1, Lmf2, Lmna, Lmo7,
Lmod1, Lnx1, Lonp1, Lox, Loxhd1, Lpar2, Lpar5, Lpar6, Lpcat2, Lpcat3, Lpgat1, Lpl, Lpp, Lratd1, Lrch1, Lrch4, Lrcol1, Lrguk, Lrif1, Lrig2, Lrmda, Lrp10, Lrp2bp, Lrp4, Lrrc10b,
Lrrc14, Lrrc17, Lrrc2, Lrrc27, Lrrc40, Lrrc41, Lrrc51, Lrrc57, Lrrc59, Lrrc61, Lrrc8a, Lrrc8d, Lrriq3, Lrrk1, Lrrn4cl, Lrsam1, Lrwd1, Lsm1, Lsm12, Lsm3, Lsm5, Lsm8, Lsp1, Lta4h, Ltbp1,
Ltbp4, Ltbr, Ltf, Ltn1, Luc7l, Luc7l2, Lvrn, Ly96, Lypd2, Lypd5, Lyrm1, Lyset, Lysmd1, Lysmd4, Lyz1, Lyz2, Lyzl6, Lztr1, Lzts1, M6pr, Mab21l4, Macf1, Mad1l1, Mad2l1, Mad2l1bp,
Maea, Maf, Mafa, Mafb, Maff, Mag, Magea10, Mageb18, Maged1, Maged2, Magi1, Magoh, Magohb, Mak16, Malsu1, Maml2, Maml3, Mamstr, Man1b1, Man2c1, Manba, Manbal, Mansc1, Maoa, Map1lc3a,
Map2k3, Map2k5, Map2k7, Map3k10, Map3k20, Map3k3, Map3k4, Map3k7, Map3k7cl, Map3k8, Map4, Map4k2, Map4k4, Map6, Map7, Map7d1, Map9, Mapda, Mapk1, Mapk10, Mapk1ip1, Mapk1ip1l, Mapk3, Mapk9, Mapkapk2,
Mapkapk5, Mapkbp1, Mapre1, Marchf1, Marchf11, Marchf3, Marchf5, Marchf6, Marchf7, Mark2, Mars1, Mars2, Marveld3, Maskbp3, Mast2, Mast3, Mastl, Mat2b, Matcap1, Matk, Matn2, Mavs, Mb21d2, Mbd4, Mbd6,
Mbip, Mblac1, Mbnl1, Mbnl2, Mboat7, Mbtd1, Mbtps2, Mcf2l, Mcm4, Mcoln3, Mcph1, Mcrip1, Mcrip2, Mcrs1, Mctp1, Mcts2, Mdfic, Mdh1, Mdh1b, Mdh2, Mdm2, Mdm4, Mdn1, Me1, Me3,
Meak7, Med13l, Med14, Med18, Med20, Med24, Med30, Med31, Med6, Med7, Med8, Medag, Mef2d, Mefv, Megf9, Meis1, Meis2, Memo1, Mepce, Mertk, Mesd, Mest, Met, Mettl1, Mettl14,
Mettl15, Mettl16, Mettl21a, Mettl22, Mettl23, Mettl25, Mettl25b, Mettl26, Mettl28, Mettl4, Mettl5, Mex3b, Mfap1a, Mfap1b, Mfap3l, Mfge8, Mfng, Mfrp, Mgat1, Mgat2, Mgat4b, Mgme1, Mgst1, Mgst2, Mia2,
Mia3, Mib2, Micall1, Micall2, Micos10, Micos13, Micu1, Micu2, Mid1, Mideas, Mief1, Mien1, Mier2, Mif, Miga2, Mims1, Mindy1, Mindy2, Minpp1, Mios, Mitf, Mkks, Mkln1, Mkrn2, Mkx,
Mlf2, Mlh1, Mlst8, Mlxip, Mmab, Mmadhc, Mmd2, Mmgt1, Mmp14, Mmp19, Mmp2, Mmp9, Mms19, Mmut, Mnd1, Mnt, Moap1, Mob2, Mob3c, Mob4, Mocs1, Mocs2, Mocs3, Mogs, Mon1b,
Morc2a, Morf4l1, Morf4l2, Morn1, Morn2, Morn4, Morn5, Mospd3, Mov10l1, Mpc1, Mpc2, Mpdu1, Mphosph9, Mpi, Mplkip, Mpp3, Mpp4, Mpv17, Mpz, Mpzl1, Mras, Mre11a, Mrfap1, Mrgbp, Mrgpra6
